Organism: Homo sapiens
Source: Harmonizome dataset PFOCR Pathway Figure Associations 2024
Set type: pathway
Association: protein-pathway associations extracted from figures in published literature
Measurement: association by literature curation

Genes (7):
- AXL (AXL receptor tyrosine kinase)
- MTOR (mechanistic target of rapamycin kinase)
- PIGF (phosphatidylinositol glycan anchor biosynthesis class F)
- PTEN (phosphatase and tensin homolog)
- VEGFA (vascular endothelial growth factor A)
- VEGFB (vascular endothelial growth factor B)
- VEGFC (vascular endothelial growth factor C)

Gene list: PMC11241496__F3
Targeted therapies in the vascular endothelial growth factor (VEGF) pathway (Pathway Figure Optical Character Recognition, )
Study: PMC11241496
Link: https://pfocr.wikipathways.org/figures/PMC11241496__F3.html
